dilated dorsal aorta
Mus musculus, Mouse Genome Informatics, Mammalian Phenotype annotations of single-gene genotypes

stretched or widened aperture of the luminal space of one or both of the pair of arterial structures of the embryo that supplies each developing somite via efferent segmental arteries; the dorsal aortae articulate with the umbilical arteries, which return mixed blood to the villi of the chorion for reoxygenation

Identifier: MP:0004068
Synonyms: dilated dorsal aortae; dilated dorsal aortas; dorsal aorta dilation
Parent terms: is a abnormal dorsal aorta morphology

Genes whose perturbation gives this phenotype (18):
- Acvrl1 (activin A receptor, type II-like 1): Acvrl1<tm1Enl>/Acvrl1<tm1Enl> PMID:10716993; Acvrl1<tm1Dyl>/Acvrl1<tm1Dyl> PMID:12941632
- Cdh5 (cadherin 5): Cdh5<tm1Hub>/Cdh5<tm1Hub> PMID:10207135
- Smad5 (SMAD family member 5): Smad5<tm1.1Huy>/Smad5<tm1.1Huy> PMID:14502571
- Tal1 (T cell acute lymphocytic leukemia 1): Tal1<tm2Wehi>/Tal1<tm2Wehi> PMID:10572089
- Ngfr (nerve growth factor receptor (TNFR superfamily, member 16)): Ngfr<tm1Gdc>/Ngfr<tm1Gdc> PMID:11559852
- Tll1 (tolloid-like): Tll1<tm1Dgr>/Tll1<tm1Dgr> PMID:10331975
- Cxadr (coxsackie virus and adenovirus receptor): Cxadr<tm1Dvst>/Cxadr<tm1Dvst> PMID:16079292
- Ccm2 (cerebral cavernous malformation 2): Ccm2<Gt(RRG051)Byg>/Ccm2<Gt(RRG051)Byg> PMID:19151728; Ccm2<tm1.1Kwhi>/Ccm2<tm1.1Kwhi> PMID:19151728
- Ccn1 (cellular communication network factor 1): Ccn1<tm1Lfl>/Ccn1<tm1Lfl> PMID:12446788
- Bmp10 (bone morphogenetic protein 10): Bmp10<tm1Shou>/Bmp10<tm1Shou> PMID:23812757
- Pnpla6 (patatin-like phospholipase domain containing 6): Pnpla6<tm1Mos>/Pnpla6<tm1Mos> PMID:14749382
- Rasip1 (Ras interacting protein 1): Rasip1<tm1.1Wye>/Rasip1<tm1.1Wye> PMID:23886837
- Hif1a (hypoxia inducible factor 1, alpha subunit): Hif1a<tm1Jhu>/Hif1a<tm1Jhu> PMID:9436976
- Kat7 (K(lysine) acetyltransferase 7): Kat7<tm1.2Avo>/Kat7<tm1.2Avo> PMID:21149574
- Mycn (Mycn proto-oncogene, bHLH transcription factor): Mycn<tm1Par>/Mycn<tm1Par> PMID:1459449
- Mef2c (myocyte enhancer factor 2C): Mef2c<tm1Eno>/Mef2c<tm1Eno> PMID:9778514
- Scx (scleraxis scleraxis bHLH transcription factor): Scx<tm1Eno>/Scx<tm2Eno> PMID:10477299
- Zmiz1 (zinc finger, MIZ-type containing 1): Zmiz1<tm1Zsu>/Zmiz1<tm1Zsu> PMID:17967885
